colon polyps
Mus musculus (genes given as human orthologs), Harmonizome dataset MPO Gene-Phenotype Associations

abnormal tissue masses that protrude into the lumen of the colon and are tethered to the wall of the colon (Mammalian Phenotype Ontology, MP_0003269)

Link: http://www.informatics.jax.org/searches/Phat.cgi?id=MP:0003269
Set type: phenotype
Association: gene-phenotype associations from phenotyping studies of knockout mice
Measurement: association by various assays depending on phenotype

Genes (8):
- APC (APC regulator of Wnt signaling pathway)
- CDX2 (caudal type homeobox 2)
- MCM2 (minichromosome maintenance complex component 2)
- MSH2 (mutS homolog 2)
- PTEN (phosphatase and tensin homolog)
- SMAD4 (SMAD family member 4)
- STK11 (serine/threonine kinase 11)
- TP53 (tumor protein p53)
